Organism: Mus musculus
Source: TFLink, small- and large-scale evidence

Targets (14):
Myod1, Pax2, Vegfc, Mtor, Sall1, Dusp6, Myog, Myf5, Neurod1, Atoh1, Six2, Ccna2, Neurog1, Ccnd1

Transcription factor: Six1 (sine oculis-related homeobox 1)
